Organism: Mus musculus
Source: miEAA, GO Annotations indirect mature

microRNAs (3):
mmu-miR-17-5p, mmu-miR-20a-5p, mmu-miR-106b-5p

microRNA set: deltoid tuberosity development (GO:0035993)
